positive regulation of cell-cell adhesion mediated by integrin
Gallus gallus, Gene Ontology annotations

Any process that activates or increases the frequency, rate, or extent of cell-cell adhesion mediated by integrin.

Identifier: GO:0033634
Synonyms: positive regulation of cell-cell adhesion mediated by integrin complex
Parent terms: is a positive regulation of cell-cell adhesion; is a positive regulation of cell adhesion mediated by integrin; is a regulation of cell-cell adhesion mediated by integrin
Regulates: positively regulates cell-cell adhesion mediated by integrin
Aspect: biological process
Evidence codes: IBA biological aspect of ancestor; IEA electronic annotation; ISS sequence or structural similarity

Genes annotated directly (4):
- CD3E (CD3 epsilon subunit of T-cell receptor complex): involved in, IEA
- PIEZO1 (piezo type mechanosensitive ion channel component 1): involved in, IEA
- PODXL (podocalyxin like): involved in, IBA; ISS
- SKAP1 (src kinase associated phosphoprotein 1): involved in, IBA; IEA
